Organism: Mus musculus
Source: Mouse Genome Informatics, Mammalian Phenotype annotations of single-gene genotypes

Genes whose perturbation gives this phenotype (3):
- Dlx5 (distal-less homeobox 5): Dlx5<tm1Jlr>/Dlx5<tm1Jlr> PMID:10433912
- Gas1 (growth arrest specific 1): Gas1<tm1Fan>/Gas1<tm1Fan> PMID:17525797
- Ror2 (receptor tyrosine kinase-like orphan receptor 2): Ror2<tm1Ymi>/Ror2<tm1Ymi> PMID:14745966

Phenotype: abnormal tegmen tympani morphology
any structural anomaly of the thin plate of bone which separates the middle ear (tympanic) cavity from the dura of the middle cranial fossa and forms the roof of the middle ear cavity; it is formed in part by the petrous portion of the temporal bone, and the squamous portion of the temporal bone
Identifier: MP:0030321
Parent terms: is a abnormal tympanic cavity morphology
